GO term: detection of visible light
Species: Mus musculus
Database: Gene Ontology annotations
Description: The series of events in which a visible light stimulus is received by a cell and converted into a molecular signal. A visible light stimulus is electromagnetic radiation that can be perceived visually by an organism; for organisms lacking a visual system, this can be defined as light with a wavelength within the range 380 to 780 nm.
Identifier: GO:0009584
Parent terms: is a detection of light stimulus
Child terms with annotated genes: phototransduction, visible light (11)
Aspect: biological process
Evidence codes: IEA electronic annotation; IMP mutant phenotype

Genes annotated directly (1):
- Irx6 (Iroquois homeobox 6): acts upstream of or within, IMP PMID:23172916

Genes annotated directly: involved in, IEA (9):
Gpr52, Opn1mw, Opn5, Opn4, Opn3, Opn1sw, Rgr, Rrh, Gpr88

Further genes annotated to more specific terms (10):
- Aipl1 (aryl hydrocarbon receptor-interacting protein-like 1)
- Gnat1 (G protein subunit alpha transducin 1)
- Gnat2 (G protein subunit alpha transducin 2)
- Gnat3 (G protein subunit alpha transducin 3)
- Gnb1 (guanine nucleotide binding protein (G protein), beta 1)
- Gnb3 (guanine nucleotide binding protein (G protein), beta 3)
- Pcp2 (Purkinje cell protein 2 (L7))
- Pde6c (phosphodiesterase 6C, cGMP specific, cone, alpha prime)
- Rgs9 (regulator of G-protein signaling 9)
- Rho (rhodopsin)
